Organism: Homo sapiens
Source: Enrichr library DisGeNET
Set type: genes associated with a disease
Resource: https://www.disgenet.org

Genes (11):
- ERVK-10 (endogenous retrovirus group K member 10)
- ERVK-18 (endogenous retrovirus group K member 18)
- ERVK-19 (endogenous retrovirus group K member 19, envelope)
- ERVK-21 (endogenous retrovirus group K member 21, envelope)
- ERVK-24 (endogenous retrovirus group K member 24)
- ERVK-25 (endogenous retrovirus group K member 25)
- ERVK-7 (endogenous retrovirus group K member 7)
- ERVK-8 (endogenous retrovirus group K member 8, envelope)
- ERVK-9 (endogenous retrovirus group K member 9)
- F12 (coagulation factor XII)
- KNG1 (kininogen 1)

Gene list: Hereditary Angioedema Type III
